transcription coactivator binding
Canis lupus familiaris, Gene Ontology annotations

Binding to a transcription coactivator, a protein involved in positive regulation of transcription via protein-protein interactions with transcription factors and other proteins that positively regulate transcription. Transcription coactivators do not bind DNA directly, but rather mediate protein-protein interactions between activating transcription factors and the basal transcription machinery.

Identifier: GO:0001223
Parent terms: is a transcription coregulator binding
Aspect: molecular function
Evidence codes: IEA electronic annotation

Genes annotated directly: enables, IEA (27):
ESR1, MED1, LHX3, TERT, EP300, NR4A3, CDK9, ZBTB17, TEAD2, CREBBP, GATA3, RELA, AHR, MED25, HIF1A, EPAS1, ZBTB49, GATA4, GATA6, SMAD4, RPL23, GATA1, VGLL4, CIT, ZBTB8A,
RARA, GATA2
